# thioredoxin peroxidase activity

Organism: Pseudomonas aeruginosa PAO1
Source: Gene Ontology annotations
Aspect: molecular function
Evidence codes: IBA biological aspect of ancestor; IDA direct assay; IEA electronic annotation

Catalysis of the reaction: [thioredoxin]-dithiol + H2O2 = [thioredoxin]-disulfide + H2O.

Genes annotated directly (1):
- tpx (2-Cys peroxiredoxin): enables, IDA PMID:22609922; IEA; IBA

Genes annotated directly: enables, IBA (4):
ahpC, bcp, PA0848, PA3529

Identifier: GO:0008379
Synonyms: thiol peroxidase activity; TPx activity; TrxPx activity
Parent terms: is a thioredoxin-dependent peroxiredoxin activity
